TMEM147
Homo sapiens, miEAA, NPInter mature

microRNAs (8):
- hsa-miR-1207-3p
- hsa-miR-1255b-5p
- hsa-miR-4329
- hsa-miR-1255a
- hsa-miR-654-3p
- hsa-miR-940
- hsa-miR-877-3p
- hsa-miR-548m
